microRNA set: VCB complex (GO:0030891)
Species: Mus musculus
Database: miEAA, GO Annotations indirect mature

microRNAs (3):
mmu-miR-15a-5p mmu-miR-24-3p mmu-miR-541-5p
